# centronuclear

Organism: Homo sapiens
Source: Harmonizome dataset GeneRIF Biological Term Annotations
Set type: biological term
Association: gene-biological term associations from literature-supported statements describing functions of genes
Measurement: association by literature curation

Genes (7):
- BIN1 (bridging integrator 1)
- DNM2 (dynamin 2)
- DNM3 (dynamin 3)
- MTM1 (myotubularin 1)
- MTMR14 (myotubularin related protein 14)
- RYR1 (ryanodine receptor 1)
- TTN (titin)
